microRNA: rno-miR-497-3p
Species: Rattus norvegicus
Database: miRDB v6.0
Method: targets predicted by MirTarget, scored from 50 to 100; a score above 80 is most likely real

Predicted targets, score 80 to 90 (62):
Ptbp3, Paqr9, Akirin1, Ncbp1, Aard, Raly, Dcx, Osgep, Zbtb14, Dennd6a, Myocd, Mapk1, Cspg5, Ubxn7, Dpysl5, Sel1l, Rbm4b, Csrp2, Gba3, Chst1, Prdm1, Cxcl16, Mex3c, Etf1, Sgk1,
Smc3, Nr3c2, Gxylt1, Hectd2, Fubp1, Nfib, Wtap, Pcbp3, Opcml, Ascc3, Slc35a3, Limd1, Kyat3, Ssr3, Rnase4, Synpo2l, Prrg1, Csgalnact2, Hdlbp, Zfp275, Tmem69, Kdm5a, Clvs2, Septin7, Dynlt2b,
Nol8, C1h11orf58, Dhx36, Cldn5, Rnf103, Snap25, Nell2, Plp1, Slc35f1, Zmiz1, Rabgef1, Kpna4

Predicted targets, score 90 to 100 (19):
Evi5 Cdyl2 Thada Rap1a Pak1 Morc2 Glra2 Ccna2 Rlig1 Steap4 Hmgxb4 Mink1 Nptn Parp1 Naa30 Pdc Nabp1 Tspan9 Cenpi
